# high grade glioma

Organism: Rattus norvegicus
Source: Rat Genome Database disease ontology annotations
Further genes annotated only to more specific terms: 312
Evidence codes: EXP inferred from experiment; IDA direct assay; IEP expression pattern; IMP mutant phenotype; ISO sequence orthology; ISS sequence or structural similarity

A cell type cancer that has material basis in glial cells and is located in brain or located in spine.

Genes annotated directly (221):
- Xbp1: ISO from CTD PMID:21138464
- Gstm3: ISO PMID:16598069
- Nfat5 (nuclear factor of activated T-cells 5): ISO from ClinVar PMID:28492532
- Hspa5: ISO PMID:21112319
- Pcmt1 (protein-L-isoaspartate (D-aspartate) O-methyltransferase 1): IEP PMID:15857672
- Pole: ISO from ClinVar PMID:25741868
- Ndufs2 (NADH:ubiquinone oxidoreductase core subunit S2): ISO from ClinVar PMID:20818383
- Ccn1: exacerbates, ISO PMID:15026334
- Ntrk2 (neurotrophic receptor tyrosine kinase 2): ISO from CTD PMID:24705251
- Met (MET proto-oncogene, receptor tyrosine kinase): IEP PMID:18194445; ISO from ClinVar
- Egf: susceptibility, ISO PMID:17473192; ISO PMID:22106858
- Map2k1: ISO PMID:21057530
- Braf: ISO from CTD PMID:23583981
- Kras: severity, ISO PMID:19435821; ISO PMID:22207524
- Il18: treatment, ISO PMID:18725309
- Xaf1: ISO from CTD PMID:28122345
- Cp: ISO from ClinVar PMID:28492532
- Barhl1: ISO PMID:28956815
- B9d1: ISO from ClinVar PMID:17576681
- Ercc1: susceptibility, ISO PMID:25867436
- Raf1: ISO from ClinVar; ISO from CTD PMID:23583981
- Cdk4: ISO PMID:21844184 | disease progression, ISO PMID:23761023
- Mybl1: ISO from CTD PMID:23583981
- Brca2: ISO from CTD; ISO from OMIM; ISO from ClinVar PMID:10227398; 22 more
- Pot1: ISO from ClinVar PMID:16199547; ISO from ClinVar PMID:17576681; ISO from ClinVar PMID:24686846
- Apod (apolipoprotein D): ISO from ClinVar; ISO from CTD PMID:16865689
- Dll4: ameliorates, ISO PMID:17183313
- Top2a: ISO from ClinVar; ISO from CTD PMID:18402387
- Tsc1: ISO from ClinVar PMID:25741868
- Rassf1: ISO PMID:17325427
- Mylk (myosin light chain kinase): ISO from CTD PMID:10232591
- Cav1: IEP PMID:22528460
- Tmem165: ISO from ClinVar PMID:28492532
- Xrcc3: susceptibility, ISO PMID:23534771
- Cc2d2a: ISO from ClinVar PMID:25741868
- Ptpn11 (protein tyrosine phosphatase, non-receptor type 11): ISO from ClinVar PMID:11704759
- Cxcr3 (C-X-C motif chemokine receptor 3): IMP PMID:16434036
- Dlk1: ISO PMID:16288219
- Cat: ISO from ClinVar; ISO from CTD PMID:21138464
- Myb: ISO from CTD PMID:23583981
- Mthfr: ISO from ClinVar PMID:25736335
- Ntrk3: ISO from CTD PMID:24705251
- Serpine1: ISO PMID:14977830
- Sod1: ISO from CTD PMID:11861405
- Plau: severity, ISO PMID:7604873
- Igf1: severity, ISO PMID:21788435
- E2f1: severity, ISO PMID:28042322
- Slc2a2: ISO from ClinVar PMID:11810292
- Pten: ISO from OMIM; ISO from ClinVar PMID:10076877; ISO from ClinVar PMID:10232405; 3 more
- Qki: ISO from CTD PMID:26829751
- Fth1: ISO from CTD PMID:21385903
- Bcan: IEP PMID:12799382; ISO PMID:16061654 | severity, IDA PMID:11585735; ISO PMID:23253190
- Isg15: ISO from CTD PMID:35506701
- Cd80: IDA PMID:10078962
- Egfr: ISO from ClinVar PMID:28492532; ISO PMID:7606735 | treatment, IMP PMID:10616092
- Msh2: ISO from ClinVar PMID:11726306
- Camk2b: disease progression, ISO PMID:15750623
- Cntn2: severity, ISO PMID:11280781
- Csrp2: ISO from CTD PMID:38744347
- Sirt2: treatment, IMP PMID:23522375
- Kdr: disease progression, ISO PMID:20501615 | severity, ISO PMID:10506722
- Cog5: ISO from ClinVar PMID:28492532
- Lta: treatment, ISO PMID:1883913
- Epo (erythropoietin): ISO PMID:21749867
- Bmpr1a: ISO from ClinVar PMID:26467025
- Clcn3: ISO from ClinVar; ISO from CTD PMID:12843258
- Mki67: IDA PMID:22262719
- Trim29: ISO from CTD PMID:30929997
- Cd40 (CD40 molecule): treatment, ISO PMID:24878890
- H3f3a: ISO from CTD PMID:22286216
- Nek1: ISO from ClinVar PMID:22499340
- Ndrg4: ISO from ClinVar | disease progression, ISO PMID:22399192
- Birc5: IEP PMID:17701349
- Opa1: ISO from ClinVar PMID:25741868
- Nf1: ISO from ClinVar PMID:10712197; ISO from CTD PMID:25119042 | disease progression, ISO PMID:26190195
- Tert (telomerase reverse transcriptase): ISO from CTD PMID:18021753; ISO from ClinVar PMID:23348503
- Ddr1: ISO from ClinVar | severity, ISO PMID:16652150
- Mtor: severity, ISO PMID:20878445
- Tes: disease progression, ISO PMID:27899997
- Araf: disease progression, ISO PMID:27852048
- Hoxd11: ISO from CTD PMID:33614284
- Acvr1: ISO from ClinVar; ISO from CTD PMID:24705251
- Ccnd1: ISO PMID:21844184 | disease progression, ISO PMID:21844184 | susceptibility, ISO PMID:22304571
- Tnfsf10: ISO from ClinVar; ISO from CTD PMID:16820965
- Setdb1: ISO from ClinVar | severity, ISO PMID:23943221
- Chaf1b: disease progression, ISO PMID:24039914
- Flt3lg: treatment, ISO PMID:15564139
- Atg7: treatment, IDA PMID:25542083
- Sphk1: IEP PMID:17316399
- Pdgfb: ISO PMID:21677873 | severity, ISO PMID:26945107; ISO PMID:27448842
- Atf5: ISO from CTD PMID:28861715
- Plk1: ISO from CTD PMID:22000864
- Nadsyn1 (NAD synthetase 1): ISO from ClinVar | susceptibility, ISO PMID:22740028
- Hmgb1: treatment, IMP PMID:10830965
- Camk2a: ISO from ClinVar | disease progression, ISO PMID:29393370
- Ercc2: susceptibility, ISO PMID:11319176
- E2f3: disease progression, ISO PMID:28337965
- Cyp2e1 (cytochrome P450, family 2, subfamily e, polypeptide 1): ISO PMID:12540498
- Myh14 (myosin heavy chain 14): ISO from ClinVar PMID:28492532
- Dnmt1: ISO from ClinVar PMID:25741868
- Nlrp1a: ISO from ClinVar PMID:25741868
- Kdm5b: ISO from ClinVar; ISO PMID:25450384 | disease progression, ISO PMID:25450384
- Cdk6: ISO PMID:9102208 | severity, ISO PMID:22736304
- Bdkrb2 (bradykinin receptor B2): IEP PMID:20080302
- Angpt2: IEP PMID:18615861
- Cdkn2a: ISO from CTD PMID:15814359 | disease progression, ISO PMID:11314047
- Il7: IDA PMID:10078962
- Clcn2: ISO from CTD PMID:12843258
- Spp1: IDA PMID:16651633; ISO from CTD PMID:16651633
- Pdap1: severity, ISO PMID:27448842
- C3: ISO from ClinVar | treatment, ISO PMID:21678475
- Mmp2: treatment, IEP PMID:19292920
- Tnc: IEP PMID:16928692; ISO from ClinVar
- Sdhaf2: ISO from ClinVar PMID:16199547
- Stmn1: ISO from ClinVar; ISO from CTD PMID:17440165
- Pdgfra: ISO from ClinVar PMID:27993330
- Dmxl1: ISO from CTD PMID:16865689
- Slc44a1: ISO PMID:26671581
- Qrich1: ISO from ClinVar PMID:25741868
- Pik3r1: ISO from ClinVar PMID:27048880
- Cyp2b1: EXP from CTD PMID:7834628
- Pdgfa: ISO PMID:21490965
- Hgf: ISO from ClinVar | disease progression, ISO PMID:12115353
- Fgfr1: ISO from CTD PMID:23583981
- Il2 (interleukin 2): treatment, ISO PMID:12864971
- Pik3ca: ISO from ClinVar PMID:15016963; ISO PMID:16847462
- Tp53: ISO from OMIM; ISO from ClinVar PMID:10089074; ISO from ClinVar PMID:10229196; 18 more
- Cdkn1a: severity, ISO PMID:18791688; ISO PMID:20844987 | treatment, ISO PMID:9144534
- Ros1: ISO from CTD PMID:19276365
- Ppm1d: ISO from ClinVar; ISO from CTD PMID:24880341
- Igf1r: ISO PMID:18562769
- Epor: IMP PMID:21749867
- Xrcc1: ISO from ClinVar; ISO from CTD PMID:25227852 | susceptibility, ISO PMID:23534771
- Ifng: IDA PMID:10078962
- Atp1b2: ISO from ClinVar; ISO from CTD PMID:16865689
- Pde1c: ISO from ClinVar PMID:25741868
- Rnf43: exacerbates, ISO PMID:25755738
- Rtel1: ISO from CTD PMID:19578366
- Hexa: ISO from ClinVar PMID:10083731
- Aspm (assembly factor for spindle microtubules): disease progression, ISO PMID:20142996
- Gpc3: ISO from ClinVar PMID:24033266
- Fbxw7: ISO from CTD PMID:18931460
- Abcb1b: IDA PMID:16574265
- Dcx: ISO PMID:17178868 | disease progression, ISO PMID:21477071 | treatment, ISO PMID:19681167
- Sox6: ISO PMID:15696967
- Sh3gl1: disease progression, IDA PMID:23050879; ISO PMID:23050879 | severity, ISO PMID:23050879
- Slc5a5: ISO from CTD PMID:12489024
- Msh6: ISO from ClinVar PMID:10471527
- Camkk2: disease progression, ISO PMID:27012733
- Lgals3: disease progression, IEP PMID:23179497
- Gdnf: ISO from CTD PMID:19138852
- Amotl1: ISO from CTD PMID:34480788
- Efl1: ISO from CTD PMID:25015090
- Hras: ISO from CTD PMID:30619488; ISS from MouseDO
- Gstm1: severity, ISO PMID:10965818
- Cav2: IEP PMID:22528460
- Mdk: ISO from CTD PMID:21233844
- Ntrk1 (neurotrophic receptor tyrosine kinase 1): ISO from CTD PMID:24705251
- Dcn: disease progression, ISO PMID:15475879
- Chi3l1: ISO from CTD PMID:20506295
- Phldb1 (pleckstrin homology-like domain, family B, member 1): ISO from CTD PMID:19578367
- Ctsb: IDA PMID:17287256
- Il12b: ISO from CTD PMID:18176109
- Bmi1: ISO from CTD PMID:23383216
- F5: ISO from ClinVar PMID:28492532
- Tfrc: ISO from CTD PMID:16904380
- Brd7: ISO PMID:24404152
- Csf1: IMP PMID:15728459
- Gstp1: ISO from CTD PMID:16899598 | susceptibility, ISO PMID:15006924
- Clcn5: ISO from CTD PMID:12843258
- St6gal1: ISO from ClinVar | treatment, IDA PMID:11559557
- Lztr1: ISO from ClinVar PMID:25741868
- Gja1: IMP PMID:22808518
- Lig4: ISO PMID:23663450
- Efemp1: ISO PMID:19887559
- Psd3 (pleckstrin and Sec7 domain containing 3): ISO from CTD PMID:16865689
- F2: treatment, IMP PMID:15975137
- Fam107a (family with sequence similarity 107, member A): ISO from CTD PMID:16865689
- Hdac3: ISO from ClinVar | disease progression, ISO PMID:23685192
- Ccr4: ISO from CTD PMID:17522861
- Ercc5: susceptibility, ISO PMID:23534771
- Il12a: ISO from CTD PMID:18176109
- Pou5f1: ISO from CTD PMID:35506701
- Cdkn2b: ISO from CTD PMID:19578366
- Atrx: ISO PMID:23104868; ISO from CTD PMID:23583981; ISO from ClinVar PMID:26482474
- Smchd1: ISO from ClinVar PMID:25741868
- Suz12: ISO from CTD PMID:25119042
- Bad: IEP PMID:16944316
- Ube2k: ISO from CTD PMID:38963134
- Yeats4: IEP PMID:11521196
- Stt3a: ISO from ClinVar PMID:25741868
- Ctnnb1: ISO from ClinVar PMID:10597266
- Il10: susceptibility, ISO PMID:20406895
- Entpd2: ISO PMID:19558578
- Slc6a3: IEP PMID:14698456
- Fgf2: ISO from CTD PMID:10673511
- Erbb2: ISO from CTD; ISO from OMIM; ISO from ClinVar PMID:15457249
- Hells: severity, ISO PMID:28042322
- Igfbp3: severity, ISO PMID:21788435
- Dnajb6: ISO from ClinVar PMID:28492532
- Slc7a5: ameliorates, IMP PMID:16496379
- Kmt2d: ISO from ClinVar PMID:24705251
- Plekhg5: ISO from ClinVar PMID:16199547
- Idh1: ISO from ClinVar PMID:18772396; ISO from CTD PMID:19901110; ISO from ClinVar PMID:25741868 | susceptibility, ISO from OMIM
- Chaf1a: susceptibility, ISO PMID:18048407
- Trpv4 (transient receptor potential cation channel, subfamily V, member 4): ISO from CTD PMID:33629929
- Pik3r3: treatment, ISO PMID:28260020
- Hmgn5 (high mobility group nucleosome binding domain 5): ISO from CTD PMID:22109888
- Ptgs2: ISO from CTD PMID:15561105
- Nos3: ISO PMID:14672505
- Il4: treatment, ISO PMID:9973213
- Akt2: IDA PMID:19330838; ISO PMID:19330838
- Mapk3: ISO PMID:27256374
- Mgmt: ISO from CTD PMID:16033832
- Ehd1: ISO from CTD PMID:35616188
- RT1-CE16: ISO from ClinVar; ISO from CTD PMID:14511464
- Areg: IMP PMID:8621257
- Mocs1: ISO from ClinVar PMID:25741868
- Prkca: ISO PMID:26671581
- Tnf: ISO from CTD PMID:22199285 | treatment, ISO PMID:11810046
- Fas: severity, ISO PMID:11440439

Genes annotated directly: ISO from ClinVar (1274):
4921524L21Rikl1 Aadat Aagab Aars1 Abcb10 Abcb1a Abcb7 Abcc1 Abcc3 Abcc5 Abcc9 Abce1 Abcf1 Abcg4 Abi2 Abraxas2 Acacb Acbd5 Aco1 Acsf2 Acsl3 Actn1 Adam29 Adam9 Adamts10
Adamts19 Adamts20 Adamtsl2 Adap2 Adcy1 Adgrv1 Adissp Agfg1 Agl Ahsa1 Aimp1 Ak2 Akap9 Aknad1 Aldh1l1 Aldh1l2 Aldh7a1 Alkbh1 Alkbh2 Alkbh6 Alms1 Amfr Amz1 Amz2 Ank2
Ankfy1 Ankle2 Ankrd17 Ankrd46 Anks3 Ano8 Anxa6 Ap2b1 Ap5s1 Apbb1ip Apbb2 Aptx Arel1 Arf5 Arfgef3 Arhgap21 Arhgap27 Arhgap32 Arhgap44 Arhgef18 Arhgef2 Arhgef25 Arhgef26 Arid1b Arid4b
Arl6ip5 Armh3 Arpc2 Arvcf Asap1 Asb4 Ascl1 Ash1l Asic2 Asrgl1 Atad2 Atf2 Atf6b Atg101 Atg2a Atp10b Atp11b Atp11c Atp13a1 Atp13a2 Atp13a3 Atp13a5 Atp23 Atp2a2 Atp2b2
Atp5f1c Atp9b Atr Atraid Atrnl1 B4galnt1 B4galnt4 B4galt4 Baat Bag4 Bag6 Bax Baz1a Bbx Bcl2 Bcl9 Bclaf1 Bend2 Birc6 Bltp3b Brd2 Brms1l Btbd1 Btn2a2 Bub1
Bud23 C2cd3 C2h1orf56 C5h9orf43 C7h12orf56 C9orf72 Ca11 Cacna1a Cacna1b Cacna2d1 Cacng2 Cadm1 Cadps Caln1 Camk2g Camsap2 Cand1 Capn15 Caskin1 Catspere Cby1 Ccdc106 Ccdc137 Ccdc146 Ccdc158
Ccdc159 Ccdc18 Ccdc22 Ccdc32 Ccdc6 Ccdc85a Cchcr1 Ccnl1 Ccnt2 Ccr8 Cct3 Cct7 Cd109 Cd200 Cd2ap Cd72 Cdc27 Cdc42se2 Cdc6 Cdh9 Cdk1 Cdk16 Cdk19 Cdk7 Cdkn3
Cdyl Cebpz Celsr2 Cep104 Cep162 Cep250 Cep44 Cep97 Cercam Ces3a Cfap210 Cfap263 Cfap300 Cfap46 Cfl1 Chchd2 Chchd2l2 Chd1 Chd3 Chd5 Chd8 Chgb Chtf18 Ciao1 Ciao2a
Cic Ckap5 Clasp2 Clec16a Clip1 Clk1 Clk4 Clspn Cltc Cluh Cma1 Cndp2 Cnga3 Cnih2 Cnih3 Cnksr2 Cnot1 Cntnap4 Cobl Cog4 Cog8 Col11a1 Col14a1 Col16a1 Col20a1
Col22a1 Col27a1 Col4a2 Col6a5 Cops6 Cops7b Cops8 Coq2 Cox20 Cox6b1 Cox7b Coxfa4 Cpeb4 Cpne1 Cpne6 Cps1 Cpsf6 Crabp2 Cracdl Crb1 Crebbp Crebl2 Creld1 Crtc2 Cryzl1
Csde1 Csf1r Csmd2 Csmd3 Cst3 Cstb Cstf1 Ctdspl2 Ctnna2 Ctnna3 Ctr9 Cttnbp2 Cul2 Cul4b Cwf19l1 Dab1 Dab2ip Daglb Daw1 Daxx Dbn1 Dbr1 Dcaf10 Dcaf17 Dclk2
Dcp1a Dcph1 Ddx47 Ddx5 Ddx51 Ddx56 Decr2 Dennd1a Dennd4a Dennd4c Depdc1b Deptor Dgkg Dhrs11 Dhx30 Dhx34 Dhx36 Dip2b Dip2c Dld Dmd Dmtf1 Dnah7 Dnah9 Dnaja1
Dnajc16 Dnajc3 Dnmt3a Dnmt3b Dnttip1 Dock1 Dock4 Dpagt1 Dpy19l2 Draxin Dstyk Dtx1 Dus3l Dusp12 Dusp14 Dusp2 Dync1h1 Dync2li1 Dzip1 E2f5 Ecd Ech1 Echdc2 Ecpas Ect2
Edc3 Edem3 Eef1a1 Eef1akmt1 Eef1d Eefsec Eif2ak1 Eif2ak2 Eif2s3 Eif3b Eif3l Eif4g1 Eif5a Eif5b Elapor1 Elmod3 Elovl5 Elp2 Elp4 Elp5 Emp3 Endov Engase Eno1 Enpep
Entrep1 Ep300 Epha6 Erap1 Erf Ergic1 Esrrb Esrrg Etnppl Ewsr1 Exoc2 Extl1 Fam117b Fam168b Fam171b Fam193b Fam221a Fam241a Fam32a Fam53b Fam76b Fam98a Fancd2 Fanci Fastkd1
Fastkd2 Fbln1 Fbxo10 Fbxo22 Fbxo25 Fbxo47 Fbxo6 Fbxo8 Fbxw11 Fcar Fcgbp Fchsd1 Fchsd2 Fez1 Fhod3 Fip1l1 Fkbp5 Flii Flnb Flot1 Flvcr1 Fnbp4 Fnta Foxj3 Foxn2
Foxr1 Fra10ac1 Frmpd4 Fry Fryl Fsaf1 Fst Fubp1 Fus Fyco1 Gabarapl1 Gabbr1 Gabbr2 Gabpa Gabrb3 Gabrg3 Galnt1 Galnt16 Galnt18 Galnt2 Galt Ganab Ganc Gapvd1 Gart
Gatad2b Gatb Gatc Gcdh Gcn1 Gda Gdi2 Gfap Gfpt2 Gga2 Gigyf2 Glis2 Glod4 Gls Glt1d1 Gmeb1 Gmnn Gmpr2 Gne Golga5 Gpc1 Gpr137 Gpr155 Gpr161 Gpr180
Gpr39 Grhl3 Gria2 Grik3 Grik4 Grk2 Grm2 Grm8 Grsf1 Gsdme Gsn Gstm5 Gtf3c4 Guf1 H6pd Harbi1 Hbp1 Hck Hcn3 Hdac9 Heatr1 Heatr3 Hectd4 Hecw1 Hecw2
Helz Herc1 Herc2 Hira Hivep3 Hlcs Hnrnpc Hnrnpu Hook2 Hps3 Hsp90ab1 Hspa4 Hspd1 Htt Hyou1 Ibtk Ice1 Iffo1 Ifnar1 Ifrd2 Ift172 Igfbp7 Igsf11 Ikbkb Ikzf4
Il17rd Il5ra Ilf3 Impact Incenp Inf2 Ino80 Insl6 Ints1 Ints13 Ints2 Ints4 Ints6l Ints7 Ip6k1 Ipo7 Ipo8 Ipo9 Iqgap1 Irf7 Isoc2a Itfg2 Itga7 Itgav Itgax
Itgb1bp1 Itpk1 Itpka Itpr1 Itsn1 Jakmip2 Jazf1 Kank1 Kat6a Kat6b Katnip Kcnab2 Kcnip3 Kcnk2 Kcnq2 Kcnt2 Kdm3a Kdm4a Kdm4b Kdm5a Kdm5c Kdm8 Khdc4 Khnyn Khsrp
Kiaa0586 Kiaa1549 Kif13b Kif1a Kif1b Kif21b Kif2c Kif5a Kifap3 Klc4 Klhl2 Klhl20 Klhl5 Kmt2a Kmt2c Knstrn Kntc1 Kptn Ksr2 Ktn1 Lamb1 Lamc1 Lamtor3 Laptm4a Lbh
Lclat1 Ldhc Leng8 Lgals5 Lgals9 Limch1 Limd1 Limk1 Limk2 Lin28a Lipa Lmbr1l Lpcat2 Lpin2 Lrch1 Lrp1 Lrp1b Lrrc1 Lrrc34 Lrrc39 Lrrc41 Lrrc8b Lrrfip2 Lrriq1 Lrriq4
Ltbp4 Ltn1 Lyst M6pr Madd Magi2 Map1b Map3k12 Map4 Map4k3 Map7d3 Mapk1 Mapk8ip1 Mapkapk2 Marchf10 Marchf5 Marchf6 Mark2 Mark3 Mars1 Mast1 Mastl Matr3 Mau2 Mavs
Mbd1 Mboat2 Mbtd1 Mbtps1 Mccc2 Mcm10 Mcm6 Mcm8 Mctp1 Mcts1 Mcu Mdga1 Med12 Med13 Med13l Med4 Med6 Mef2a Megf10 Mest Mettl25b Mettl26 Mfap1a Mff Mfsd12
Mgrn1 Mgst3 Mib1 Mical3 Mipep Mkrn2 Mllt11 Mmachc Mmp10 Mmp20 Mmp9 Mnd1 Mon1b Mro Mrpl19 Mrpl50 Ms4a4a Ms4a6a Msl3 Msn Msx2 Mtbp Mtfr2 Mtmr12 Mtrex
Mtrf1l Mtss1 Mvb12a Mycbp2 Myo10 Myo1c Myo3b Myo5a Myof Myom1 Myom2 Myt1 Myt1l N4bp1 Naaladl2 Nab2 Nae1 Nanos3 Nap1l1 Napg Nars2 Nasp Naxd Nbr1 Ncaph
Ncaph2 Ncbp1 Ncdn Nckap5 Nckap5l Ncoa1 Ndc1 Nde1 Ndor1 Ndrg2 Ndufv1 Necap2 Negr1 Neil2 Nek6 Nell1 Nell2 Neto2 Nf2 Nfatc1 Nfatc3 Nfkbia Nfx1 Nipbl Nit2
Nlgn3 Nol6 Nop56 Notch1 Notch2 Npas3 Npr2 Nprl3 Nptx1 Nptx2 Nr3c2 Nrde2 Nrxn2 Nsd1 Nsd2 Ntng1 Nubpl Nucleolin Nudt14 Numa1 Nup155 Nup205 Nup35 Nupr1 Oas2
Oga Orc3 Osbpl2 Osbpl5 Otoa P2rx7 P4htm Pabir3 Pals2 Pan3 Paqr4 Park7 Parp12 Parpbp Pask Pawr Paxbp1 Pccb Pced1a Pcgf5 Pcnx3 Pdcd11 Pdcd4 Pdcd5 Pde2a
Pde4d Pde4dip Pde8a Pdgfd Pdia6 Pds5a Pds5b Per1 Pex1 Pex13 Pfdn1 Pfkfb4 Pfkm Pfkp Pgd Phf14 Phf2 Phf3 Pi4kb Pigk Pigo Pih1d1 Pik3c2a Pik3cb Pik3cd
Pik3r2 Pikfyve Pin1 Pip4k2c Pitpnm2 Pkp4 Plcb3 Pld3 Plekha4 Plekhb1 Plgrkt Plod2 Plppr4 Plxdc2 Plxna1 Plxna2 Pmpcb Pno1 Pnp Podn Pola1 Pold3 Pole3 Polg Poll
Poln Polr3b Polrmt Ppef1 Pphln1 Ppm1h Ppp2r1a Ppp2r3a Ppp2r5d Ppp3ca Ppp3cc Ppp6r2 Prag1 Prdm15 Prdm4 Prdx1 Prdx4 Preb Prkch Prkci Prpf19 Prpf3 Prpf8 Prpsap1 Prrc2b
Prrc2c Prss12 Prxl2a Psma4 Psmd12 Psmd3 Psme1 Psme3ip1 Psrc1 Ptges2 Pth1r Ptpa Ptpdc1 Ptpn13 Ptpn18 Ptpra Ptprz1 Pwwp2b Pxmp4 Pxylp1 Pygo2 R3hdm1 Rab28 Rab3gap2 Rab3ip
Rabl6 Rad51ap2 Rai1 Rala Ralgapa2 Rapgef2 Rapgef6 Rasal1 Rasal3 Rasgrp2 Rb1 Rbm10 Rbm25 Rbm34 Rcn3 Recql4 Rev3l Rfxank Rgl2 Rgs19 Rgs2 Rgs3 Rhd Rhou Rig1
Ripor1 Rnaseh2a Rnd3 Rnf10 Rnf112 Rnf130 Rnf138 Rnf167 Rnf19a Rnf19b Rnf20 Rnf214 Rnf216 Rnf24 Rnf25 Rnf31 Rnf44 Rnf8 Rnmt Rnpepl1 Ropn1 Rpa1 Rpe65 Rpl35 Rpn2
Rps12 Rps4x Rps6kb1 Rps9 Rras2 Rrm1 Rrm2b Rrp1b Rsl1d1 Rspry1 Rsrc1 RT1-DOa Rtn3 Rundc3a Runx1 Samd13 Samd4a Samd8 Satb1 Sbno1 Scamp4 Scap Scaper Sccpdh Scg3
Scgb1d2 Scnn1g Scoc Scyl1 Scyl3 Sdhb Sdk1 Sec14l1 Sec23a Sec24a Sec63 Secisbp2l Sel1l3 Sema6c Sephs1 Septin6 Serbp1 Serp2 Serpina5 Serpinc1 Set Setd2 Setd5 Sf1 Sf3a3
Sf3b1 Sfpq Sgsh Sh2b1 Sh3d19 Shc3 Shd Shkbp1 Sigmar1 Skida1 Slamf1 Slc12a4 Slc12a6 Slc12a9 Slc19a3 Slc22a17 Slc24a4 Slc25a17 Slc25a36 Slc25a53 Slc30a3 Slc30a6 Slc30a9 Slc33a1 Slc35b3
Slc35e3 Slc35f1 Slc37a1 Slc38a3 Slc39a7 Slc39a9 Slc41a3 Slc43a2 Slc4a2 Slc4a4 Slc6a15 Slc9a1 Slc9c2 Slco5a1 Slf2 Sltm Smap2 Smarca4 Smarca5 Smarcal1 Smc3 Smpd4 Snap91 Snrnp200 Snrnp70
Snrpb2 Snrpe Sntg1 Snupn Snx10 Snx14 Snx32 Sorcs3 Sox5 Sp110 Sp4 Spag4 Spcs1 Speg Spin1 Sptbn4 Sptlc1 Srbd1 Srp72 Srrm1 Srsf11 Srsf3 Srsf6 Ssr2 St13
St3gal3 St8sia1 Stab1 Stag2 Stag3 Stat1 Stat2 Stau2 Stim2 Strip2 Styxl1 Sugp2 Sulf2 Sult1b1 Sumf2 Sumo2 Supt20h Supt6h Supt7l Sv2a Swt1 Sympk Syndig1 Synm Synrg
Sytl2 Szt2 Taf1a Taf1b Taf4b Tamalin Tanc1 Taok1 Tarbp1 Tars1 Tasor2 Tasp1 Tbc1d10b Tbc1d14 Tbc1d15 Tbl3 Tbp Tcerg1 Tcf12 Tcf20 Tcf25 Tdrd7 Tekt5 Tenm1 Tenm3
Tgfbrap1 Thada Thap4 Thoc1 Thoc2 Thoc5 Thoc6 Thra Thsd7b Tia1 Tie1 Tiprl Tjap1 Tkt Tle1 Tle3 Tm2d1 Tma16 Tmbim6 Tmem108 Tmem135 Tmem154 Tmem163 Tmem255a Tmem38a
Tmem41a Tmem63b Tmem63c Tmem71 Tmod1 Tmprss7 Tmprss9 Tnfaip1 Tnrc18 Tns2 Topbp1 Tor1aip2 Tpm1 Tpm4 Traf5 Tram1 Trank1 Trap1 Trappc8 Trdn Trerf1 Trim17 Trim28 Trim33 Trim36
Trim58 Trim67 Trio Trmt2b Tro Trpc4 Trpc5 Tsen2 Tspan15 Tspan6 Ttc13 Ttc3 Ttc38 Ttc39b Ttc7a Ttll1 Ttll5 Ttll9 Tubgcp3 Txlng Txndc12 Txndc16 U2af1 Uba1 Uba2
Uba3 Ube2d2 Ube2d2b Ube2m Ube2q2 Ube2w Ube4b Ubl7 Ubr5 Ubxn1 Ubxn11 Ubxn6 Ufd1 Uggt1 Uhmk1 Ulk4 Unc119 Unc79 Uqcrh Ush1c Usp1 Usp10 Usp13 Usp19 Usp20
Usp28 Usp30 Usp4 Usp43 Usp9x Utp11 Utp20 Utp6 Utrn Vars1 Vav2 Vps13a Vps13b Vps13c Vps13d Vps16 Vps33b Vps52 Vstm4 Vwa1 Vwa3b Washc2c Wdr3 Wdr33 Wdr35
Wdr41 Wdr45 Wdr5 Wdr88 Wnt2 Wrn Wwp2 Xab2 Xpnpep1 Xpo6 Xrcc5 Xrcc6 Xrn2 Ythdc2 Zan Zbtb11 Zbtb48 Zbtb7b Zcchc14 Zdhhc17 Zdhhc18 Zdhhc24 Zdhhc4 Zdhhc9 Zfp12
Zfp143 Zfp207 Zfp236 Zfp280d Zfp318 Zfp423 Zfp446 Zfp512b Zfp523 Zfp526 Zfp592 Zfp598 Zfp638 Zfp687 Zfp746 Zfp831 Zgrf1 Zkscan3 Zmat3 Zmym4 Zscan18 Zswim8 Zup1 Zxdc

Identifier: DOID:3070
Synonyms: glial cell tumor; glial cell tumors; glioma; gliomas; malignant glioma; malignant gliomas
Parent terms: is a cell type cancer; is a spinal disease; is a brain cancer; is a bone cancer
Child terms with annotated genes: brain glioma (31); diffuse midline glioma, H3 K27-altered (34); histone mutated tumor (7); diffuse pediatric-type high-grade glioma, H3-wildtype and IDH-wildtype (28); dysembryoplastic neuroepithelial tumor (5); malignant astrocytoma (371); oligodendroglioma (13); spinal cord glioma (2); brain stem glioma (4); mixed glioma (1); Ependymomas (55)
